Rauvolfia serpentina: curated Gene Ontology annotations
Source: UniProt-GOA
Evidence codes: EXP inferred from experiment; IDA direct assay; ISS sequence or structural similarity

cytoplasm (cellular component, GO:0005737)
- CAD2 (Cinnamyl alcohol dehydrogenase 2): located in, ISS
- VR (Vomilenine reductase): located in, ISS
- DHVR (1,2-Dihydrovomilenine reductase): located in, ISS

endoplasmic reticulum membrane (cellular component, GO:0005789)
- SBE2 (Sarpagan bridge enzyme 2): located in, ISS

plant-type vacuole membrane (cellular component, GO:0009705)
- PiNMT (Picrinine-N-methytransferase): located in, IDA PMID:35166361

vacuolar membrane (cellular component, GO:0005774)
- NNMT (Norajmaline N-methyltransferase): located in, ISS
- PiNMT: located in, EXP PMID:35166361
- ANMT (Ajmaline N-methyltransferase): located in, ISS

1,2-dihydrovomilenine reductase activity (molecular function, GO:0050615)
- DHVR: enables, EXP PMID:38212296; enables, EXP PMID:12391554

N-methyltransferase activity (molecular function, GO:0008170)
- PiNMT: enables, IDA PMID:26848097

acetylajmaline esterase activity (molecular function, GO:0033879)
- AAE1 (Acetylajmalan esterase 1): enables, EXP PMID:38212296; enables, ISS
- AAE2 (Acetylajmalan esterase 2): enables, EXP PMID:38212296; enables, ISS
- AAE (Acetylajmalan esterase): enables, EXP PMID:16133216

cinnamyl-alcohol dehydrogenase activity (molecular function, GO:0045551)
- CAD2: enables, EXP PMID:26715562

geissoschizine dehydrogenase activity (molecular function, GO:0047920)
- GS (Geissoschizine synthase): enables, ISS

isomerase activity (molecular function, GO:0016853)
- VH (Vinorine hydroxylase): enables, IDA PMID:28654178

monooxygenase activity (molecular function, GO:0004497)
- VH: enables, IDA PMID:28654178

polyneuridine-aldehyde esterase activity (molecular function, GO:0050529)
- PNAE (Polyneuridine aldehyde esterase): enables, IDA PMID:10691977; enables, IDA PMID:12071952

raucaffricine beta-glucosidase activity (molecular function, GO:0050247)
- RG (Raucaffricine-O-beta-D-glucosidase): enables, IDA PMID:10975500; enables, EXP PMID:22004291

strictosidine beta-glucosidase activity (molecular function, GO:0050422)
- SGR1 (Strictosidine-O-beta-D-glucosidase): enables, IDA PMID:17890378

strictosidine synthase activity (molecular function, GO:0016844)
- STR1 (Strictosidine synthase 1): enables, IDA; enables, IDA PMID:17884630; enables, IDA PMID:18081287

vinorine hydroxylase activity (molecular function, GO:0050596)
- VH: enables, IDA PMID:28654178; enables, EXP PMID:38212296

vinorine synthase activity (molecular function, GO:0050636)
- ACT (Vinorine synthase): enables, IDA PMID:15110860

vomilenine glucosyltransferase activity (molecular function, GO:0050506)
- RG: enables, IDA PMID:10975500; enables, EXP PMID:22004291

vomilenine reductase activity (molecular function, GO:0050624)
- VR: enables, EXP PMID:38212296; enables, EXP PMID:11937349

alkaloid biosynthetic process (biological process, GO:0009821)
- PiNMT: involved in, IDA PMID:26848097
- SGR1: involved in, IDA PMID:17890378
- RG: involved in, IDA PMID:10975500
- STR1: involved in, IDA; involved in, IDA PMID:17884630; involved in, IDA PMID:18081287

alkaloid metabolic process (biological process, GO:0009820)
- ACT: involved in, IDA PMID:15110860

indole alkaloid biosynthetic process (biological process, GO:0035835)
- VH: involved in, IDA PMID:28654178

indole alkaloid metabolic process (biological process, GO:0035834)
- PNAE: involved in, IDA PMID:10691977; involved in, IDA PMID:12071952
- STR1: involved in, IDA

vindoline biosynthetic process (biological process, GO:1900985)
- PiNMT: involved in, IDA PMID:26848097
